Gene list: PMC7339813-Supplementary Data2.docx-47-PRDM1 PRDM1
Species: Homo sapiens
Database: Enrichr library Rummagene transcription factors
Study: PMC7339813
Set type: gene sets mined from supplementary tables of open-access papers
Resource: https://rummagene.com/

Genes (42):
- ADGRD1 (adhesion G protein-coupled receptor D1)
- ADPRH (ADP-ribosylarginine hydrolase)
- ASPRV1 (aspartic peptidase retroviral like 1)
- CDK18 (cyclin dependent kinase 18)
- CIART (circadian associated repressor of transcription)
- CIDEB (cell death inducing DFFA like effector b)
- CMKLR2 (chemerin chemokine-like receptor 2)
- CNN2 (calponin 2)
- COL13A1 (collagen type XIII alpha 1 chain)
- CRPPA (CDP-L-ribitol pyrophosphorylase A)
- DLL1 (delta like canonical Notch ligand 1)
- DRP2 (dystrophin related protein 2)
- EDN1 (endothelin 1)
- FBLN1 (fibulin 1)
- FGF14 (fibroblast growth factor 14)
- FUOM (fucose mutarotase)
- GPR85 (G protein-coupled receptor 85)
- HMGA2 (high mobility group AT-hook 2)
- HPCA (hippocalcin)
- IQSEC3 (IQ motif and Sec7 domain ArfGEF 3)
- JHY (junctional cadherin complex regulator)
- KAZALD1 (Kazal type serine peptidase inhibitor domain 1)
- KCTD14 (potassium channel tetramerization domain containing 14)
- KIAA1614 (KIAA1614)
- KIF15 (kinesin family member 15)
- LENG9 (leukocyte receptor cluster member 9)
- MAMSTR (MEF2 activating motif and SAP domain containing transcriptional regulator)
- MASP1 (MBL associated serine protease 1)
- MCM5 (minichromosome maintenance complex component 5)
- MMP23B (matrix metallopeptidase 23B)
- MPP2 (MAGUK p55 scaffold protein 2)
- MSI2 (musashi RNA binding protein 2)
- PLK1 (polo like kinase 1)
- PPL (periplakin)
- RAD51 (RAD51 recombinase)
- SHISAL1 (shisa like 1)
- SPTBN4 (spectrin beta, non-erythrocytic 4)
- SULT1C2 (sulfotransferase family 1C member 2)
- SVEP1 (sushi, von Willebrand factor type A, EGF and pentraxin domain containing 1)
- TFEB (transcription factor EB)
- TRIP13 (thyroid hormone receptor interactor 13)
- UBXN8 (UBX domain protein 8)
